protein binding (part 3 of 61)
Homo sapiens, Gene Ontology annotations

Binding to a protein.

Identifier: GO:0005515
Synonyms: protein amino acid binding
Parent terms: is a binding
Child terms with annotated genes: SNARE binding (98); opsonin binding (21); complement binding (25); farnesylated protein binding (1); G-protein alpha-subunit binding (31); fibronectin binding (29); p53 binding (71); opsin binding (5); dystroglycan binding (12); signaling receptor binding (1356); calmodulin binding (123); lamin binding (17); profilin binding (12); beta-catenin binding (105); cytoskeletal protein binding (962); transcription factor binding (592); Wnt-protein binding (31); growth factor binding (128); enzyme binding (2112); protein domain specific binding (603); cytokine binding (142); clathrin binding (47); cyclin binding (32); hemoglobin binding (9); GTP-dependent protein binding (24); beta-2-microglobulin binding (11); kininogen binding (2); heat shock protein binding (133); translation initiation factor binding (33); G-protein beta-subunit binding (24); G-protein gamma-subunit binding (2); haptoglobin binding (2); ubiquitin-like protein binding (112); copper-dependent protein binding (2); GTPase activating protein binding (12); apolipoprotein binding (18); very-low-density lipoprotein particle binding (5); inhibin binding (4); nodal binding (6); co-receptor binding (13); histone binding (172); identical protein binding (2226); X11-like protein binding (1); ATP-dependent protein binding (7); SMC family protein binding (1); laminin binding (25); proteoglycan binding (40); angiostatin binding (4); phosphatidylinositol 3-kinase binding (27); insulin binding (5); insulin receptor substrate binding (13); transmembrane transporter binding (148); S100 protein binding (14); alpha-catenin binding (11); gamma-catenin binding (12); dynein light chain binding (9); dynein heavy chain binding (14); dynein intermediate chain binding (37); TRAIL binding (5); SMAD binding (79)
Aspect: molecular function
Further genes annotated only to more specific terms: 1014
Evidence codes: IDA direct assay; IMP mutant phenotype; IPI physical interaction; ISS sequence or structural similarity; TAS traceable author statement

Genes annotated directly, continued:
- HEATR5B (HEAT repeat containing 5B): enables, IPI with DLG1 PMID:30126976
- CERS4: enables, IPI with TMEM72 PMID:32296183; IPI with SCD PMID:32296183; IPI with STX7 PMID:32296183; IPI with UPK1B PMID:32296183; 37 more
- NAXE: enables, IPI with APOA1 PMID:11991719; IPI with APOA2 PMID:11991719; IPI with APOA1 PMID:23719382
- SCUBE1: enables, IPI with SCUBE2 PMID:12270931
- ENOX2: enables, IPI with TRAF5 PMID:25416956; IPI with SNRPA PMID:25416956; IPI with MAGEA11 PMID:25416956; IPI with UniProtKB:Q6P2C6 PMID:25416956; 2 more
- POT1: enables, IPI with TNKS PMID:12768206; IPI with TERF1 PMID:12768206; IPI with TINF2 PMID:12768206; IPI with ACD PMID:15181449; 60 more
- CRTAM: enables, IPI with CADM1 PMID:23871486; IPI with CADM1 PMID:32822567; IPI with CADM1 PMID:35922511
- SLAMF6: enables, IPI with SH2D1A PMID:11489943; IPI with SH2D1B PMID:16920955; IPI with SH2D1A PMID:16920955; IPI with SH2D1A PMID:22912825; 9 more
- H1-5 (H1.5 linker histone, cluster member): enables, IPI with CBX8 (occurs in nucleus) PMID:26496610; IPI with NUCLEOLIN (occurs in nucleus) PMID:30021884; IPI with RPS19 (occurs in nucleus) PMID:30021884; IPI with CENPC (occurs in nucleus) PMID:30021884; 8 more
- DEPDC5: enables, IPI with USP2 PMID:32296183; IPI with CCT3 PMID:32296183; IPI with MAD2L1 PMID:32296183; IPI with UniProtKB:Q6FHY5 PMID:32296183; 4 more
- RSF1: enables, IPI with SMARCA5 PMID:12972596; IPI with SMARCA5 (occurs in nucleus; occurs in RSF complex) PMID:12972596; IPI with HMGB1 PMID:29721183; IPI with HMGB1 PMID:31694235; 2 more
- ASCC3: enables, IPI with ALKBH3 PMID:22055184; IPI with HCCS PMID:28514442; IPI with ASCC1 PMID:28514442; IPI with ASCC2 (occurs in nucleus) PMID:28514442; 6 more
- RAMP3: enables, IPI with UniProtKB:A6QP74 PMID:15613468; IPI with NSF PMID:15613468; IPI with IAPP (part of amylin receptor signaling pathway) PMID:22500019; IPI with GPER1 PMID:23674134; 178 more
- SNUPN (snurportin 1): enables, IPI with XPO1 PMID:19339969; IPI with XPO1 PMID:19339972; IPI with UniProtKB:Q6P5F9 PMID:20972448; IPI with XPO1 PMID:23850451; 1 more
- USP17L2: enables, IPI with SUDS3 PMID:21239494
- IQCN: enables, IPI with CALML3 PMID:16189514; IPI with UniProtKB:B4DJ51 PMID:25416956; IPI with TRIM27 PMID:25416956; IPI with CALML3 PMID:25416956; 6 more
- MDM4 (MDM4 regulator of p53): enables, IPI with TP73 PMID:10469568; IPI with TP53 PMID:10608892; IPI with MDM2 PMID:10608892; IPI with UniProtKB:P03255-2 PMID:15604276; 61 more
- TBL3: enables, IPI with APPBP2 PMID:16189514; IPI with APPBP2 PMID:25416956
- TSPY1: enables, IPI with UniProtKB:P10126 (occurs in cytoplasm) PMID:18649364
- ODAD2: enables, IPI with NR4A2 PMID:32296183
- ECE2: enables, IPI with CD53 PMID:32296183
- PRMT7: enables, IPI with ASS1 PMID:28587924; IPI with EIF2S1 PMID:32296183; IPI with ZNF438 PMID:32296183; IPI with NFKBID PMID:32296183; 1 more
- LILRB3: enables, IPI with PTPN6 PMID:18802077; IPI with KRT18 PMID:26769854; IPI with KRT8 PMID:26769854
- USP26: enables, IPI with AR PMID:20501646; IPI with CBX4 PMID:28839133; IPI with CBX6 PMID:28839133; IPI with RING1 PMID:28839133; 1 more
- CSTA: enables, IPI with UniProtKB:P00784 PMID:11152132; IPI with CTSB PMID:20860624; IPI with UniProtKB:G5E9A7 PMID:32814053; IPI with WFS1 PMID:32814053; 5 more
- DMAC2L: enables, IPI with EVX2 PMID:32296183; IPI with KLHL38 PMID:32296183
- NUDT4: enables, IPI with KEAP1 PMID:25416956; IPI with WFS1 PMID:32814053; IPI with HSPB1 PMID:32814053; IPI with HTT PMID:32814053
- LGR5: enables, IPI with UniProtKB:Q9Z132 PMID:21693646; IPI with RSPO1 PMID:21727895; IPI with RSPO1 PMID:22815884; IPI with RSPO1 PMID:23809763; 1 more
- EIF4EBP2: enables, IPI with EIF4E PMID:15153109; IPI with EIF4E PMID:16271312; IPI with EIF4E PMID:24207126; IPI with EIF4E PMID:24722188; 9 more
- MBTD1: enables, IPI with UniProtKB:P62805 PMID:27153538; IPI with EPC1 (occurs in nucleus) PMID:27153538; IPI with EPC1 PMID:32209463
- TBC1D31: enables, IPI with PJA2 PMID:33934390; IPI with OFD1 PMID:33934390; IPI with PRKACA PMID:33934390
- ZNF8: enables, IPI with ZNF114 PMID:32296183; IPI with MCRS1 PMID:32296183; IPI with AP1M1 PMID:32296183
- AP3B1: enables, IPI with ANK3 PMID:19934039; IPI with KIF3A PMID:19934039; IPI with LRRK2 PMID:24725412; IPI with LRRK2 PMID:27424887; 6 more
- KCNMB1: enables, IPI with STX8 PMID:32296183
- HMGN1: enables, IPI with UniProtKB:C0HLU2 PMID:33468658
- MT1H: enables, IPI with SPINK7 PMID:12646258; IPI with SPINK7 PMID:12970870; IPI with DNAJC1 PMID:14668352
- TMEM185A: enables, IPI with MAP1B PMID:15525354; IPI with MAP1A PMID:15525354; IPI with NDUFB10 PMID:32814053; IPI with AGT PMID:32814053; 7 more
- PSME2: enables, IPI with PSME1 PMID:16189514; IPI with SDCBP PMID:32296183; IPI with PSME1 PMID:32296183; IPI with LNX1 PMID:32296183; 7 more
- COL4A1: enables, IPI with COL4A2 PMID:12011424
- PPP4C: enables, IPI with UniProtKB:Q9P1A2 PMID:10026142; IPI with HDAC3 PMID:15805470; IPI with TIPRL PMID:16085932; IPI with IGBP1 PMID:16085932; 43 more
- GAN: enables, IPI with MAP1B PMID:12147674; IPI with SFN PMID:15778465; IPI with UBA1 PMID:16227972; IPI with UniProtKB:Q5U300 PMID:16227972; 9 more
- MICALL2: enables, IPI with ACTN1 PMID:25416956; IPI with ACTN2 PMID:25416956; IPI with ACTN2 PMID:31515488; IPI with ACTN4 PMID:32296183; 5 more
- KRT40: enables, IPI with DCDC2B PMID:25416956; IPI with CLEC18A PMID:25416956; IPI with UniProtKB:A6NFR6-4 PMID:25416956; IPI with OPCML PMID:25416956; 437 more
- DBX2 (developing brain homeobox 2): enables, IPI with RNF220 PMID:30177510
- ZNF404: enables, IPI with MEOX2 PMID:25416956
- TMEM268: enables, IPI with ITGAM PMID:38730209
- MORC1: enables, IPI with MORC2 PMID:28514442; IPI with MORC2 PMID:33961781
- UBE2QL1: enables, IPI with FBXW7 PMID:24000165
- MINDY3: enables, IPI with COPS5 PMID:21499297; IPI with RAD23A PMID:25416956; IPI with TRIM49 PMID:28514442; IPI with RAD23A PMID:31515488; 6 more
- IP6K1: enables, IPI with EXOSC7 PMID:16189514; IPI with VIM PMID:32296183; IPI with RPL11 PMID:32296183; IPI with UBE4A PMID:32296183; 4 more
- RPL36: enables, IPI with C2CD2L PMID:33479206; IPI with RPL7A (occurs in nucleus) PMID:30021884; IPI with FTSJ3 (occurs in nucleus) PMID:30021884; IPI with RPL7A (occurs in nucleus) PMID:33961781; 1 more
- FNDC11: enables, IPI with CALCOCO2 PMID:16189514; IPI with TRIM27 PMID:25416956; IPI with CDA PMID:25416956; IPI with MAGEA12 PMID:25416956; 39 more
- KRTAP9-3: enables, IPI with UniProtKB:A2BDE7 PMID:32296183; IPI with CYSRT1 PMID:32296183; IPI with VGLL3 PMID:32296183; IPI with LCE2B PMID:32296183; 118 more
- AP4M1: enables, IPI with USP47 PMID:25416956; IPI with TEPSIN PMID:26496610; IPI with NAGPA PMID:26544806; IPI with ATG9A PMID:29180427; 5 more
- PPP3CC: enables, IPI with AMPH PMID:25416956; IPI with PPP3R1 PMID:28514442; IPI with PPP3R1 PMID:32296183; IPI with UNC119 PMID:32296183; 6 more
- PPM1G: enables, IPI with YBX1 PMID:17572683; IPI with TERF1 PMID:21044950; IPI with UniProtKB:P04608 PMID:22190034; IPI with CHEK2 PMID:23178491; 5 more
- SUMF2: enables, IPI with IDS PMID:15962010; IPI with SUMF1 (occurs in endoplasmic reticulum) PMID:15962010; IPI with UniProtKB:A0A6Q8PF08 PMID:32814053; IPI with KIF1B PMID:32814053; 10 more
- YEATS2 (YEATS domain containing 2): enables, IPI with DR1 PMID:18838386
- PPP1CA: enables, IPI with PPP1R2 PMID:10807923; IPI with PPP1R8 PMID:11739654; IPI with RB1 PMID:12434308; IPI with MPHOSPH10 PMID:15231748; 221 more
- SLC30A4: enables, IPI with SLC30A3 (occurs in intracellular vesicle) PMID:25657003; IPI with SLC30A2 (occurs in endoplasmic reticulum; occurs in intracellular vesicle) PMID:25657003; IPI with SLC30A10 PMID:26728129; IPI with UniProtKB:Q99376 PMID:26728129; 16 more
- HLTF: enables, IPI with SP3 PMID:10391891; IPI with PCNA PMID:18316726; IPI with UBE2N PMID:18316726; IPI with RAD18 PMID:18316726; 4 more
- SLC41A3: enables, IPI with REL PMID:25416956; IPI with NHERF4 PMID:25416956; IPI with UniProtKB:P16619 PMID:32296183; IPI with IGFBP5 PMID:32296183; 8 more
- ACAP2: enables, IPI with RAB35 PMID:30905672; IPI with ACAP3 PMID:33961781; IPI with ACAP3 PMID:35271311
- SPIDR: enables, IPI with BLM PMID:23509288; IPI with RAD51 PMID:23509288; IPI with FIGNL1 PMID:23754376; IPI with ZSWIM7 PMID:31665741; 5 more
- CCDC92: enables, IPI with UniProtKB:P14079 PMID:22458338; IPI with CEP164 PMID:22863007; IPI with CEP164 (occurs in centriole) PMID:22863007; IPI with TRIM27 PMID:25416956; 9 more
- SRD5A2: enables, IPI with CYSRT1 PMID:32296183; IPI with GNMT PMID:32296183; IPI with CLPTM1 PMID:33961781
- CDKL5: enables, IPI with MLH1 PMID:21653829; IPI with SERPINB8 PMID:28514442; IPI with MLH1 PMID:32296183; IPI with GOLGA2 PMID:32296183; 1 more
- KLRB1: enables, IPI with CLEC2D PMID:21572041
- ZNF418: enables, IPI with KRTAP10-7 PMID:25416956; IPI with KRTAP10-6 PMID:32296183
- VPS18: enables, IPI with STX7 PMID:11382755; IPI with UniProtKB:Q63615 PMID:11382755; IPI with VPS16 PMID:11382755; IPI with VPS11 PMID:11382755; 20 more
- EIF4H: enables, IPI with C11orf68 PMID:16189514; IPI with EIF4A1 PMID:19203580; IPI with LNX1 PMID:25416956; IPI with C11orf68 PMID:25416956; 8 more
- MCRIP2: enables, IPI with MCRIP1 PMID:26184334; IPI with DDX6 PMID:26184334
- TMEM150A: enables, IPI with KRTAP10-8 PMID:25416956; IPI with ADAMTSL4 PMID:25416956; IPI with NOTCH2NLA PMID:25416956; IPI with PI4KA PMID:25608530; 2 more
- USP8: enables, IPI with YWHAZ PMID:15161933; IPI with SFN PMID:15778465; IPI with CHMP1B PMID:17711858; IPI with CHMP4C PMID:17711858; 15 more
- CSPG4: enables, IPI with MPDZ PMID:36115835; IPI with DLG4 PMID:36115835; IPI with APBA1 PMID:36115835; IPI with TJP1 PMID:36115835; 17 more
- SPMIP6: enables, IPI with RBPMS PMID:25416956; IPI with CYSRT1 PMID:32296183; IPI with MEIS2 PMID:32296183; IPI with HGS PMID:32296183; 22 more
- RALGAPB: enables, IPI with GOPC PMID:32296183
- TBX5: enables, IPI with NKX2-5 PMID:11431700; IPI with NKX2-5 PMID:12499378; IPI with UniProtKB:P42582 PMID:12845333; IPI with GATA4 PMID:12845333; 9 more
- IPCEF1: enables, IPI with CNKSR3 PMID:22085542; IPI with CYTH3 PMID:32296183; IPI with CYTH1 PMID:32296183; IPI with CEP70 PMID:32296183; 5 more
- OAZ2: enables, IPI with AZIN2 PMID:17900240; IPI with CDR2 PMID:32296183; IPI with SYTL3 PMID:32296183
- ANGEL1: enables, IPI with DISC1 PMID:31413325; IPI with DISC1 PMID:33961781; IPI with EIF4E PMID:40441874; IPI with SKIC2 PMID:40441874
- ZNF567: enables, IPI with MAP3K20 PMID:16189514; IPI with MAP3K20 PMID:21516116; IPI with FAM9B PMID:25416956; IPI with MAP3K20 PMID:25416956; 2 more
- SLC10A7: enables, IPI with DPY19L4 PMID:28514442; IPI with DPY19L4 PMID:33961781; IPI with DPY19L4 PMID:40355756
- ARHGDIA: enables, IPI with RHOA PMID:10489445; IPI with RAC1 PMID:11513578; IPI with RAC1 PMID:17245428; IPI with RHOA PMID:20711218; 13 more
- ZBTB10: enables, IPI with MORF4L2 PMID:25416956; IPI with MOB3C PMID:25416956; IPI with ZNF417 PMID:25416956; IPI with MORF4L1 PMID:25416956; 18 more
- HSPA13: enables, IPI with UBQLN1 PMID:16189514; IPI with UBQLN4 PMID:16713569; IPI with UBQLN1 PMID:21988832; IPI with SGTA PMID:25416956; 12 more
- COPS7B: enables, IPI with NMI PMID:25416956; IPI with NMI PMID:32296183; IPI with BEX5 PMID:32296183; IPI with HSPB1 PMID:32814053; 1 more
- POGZ: enables, IPI with SP1 PMID:10976766; IPI with CBX5 (occurs in nucleus) PMID:19498464; IPI with CBX5 (occurs in nucleus) PMID:20562864; IPI with CBX5 PMID:20850016; 96 more
- SRCAP: enables, IPI with CCNC PMID:32296183; IPI with PTPN3 PMID:32296183; IPI with GPRASP3 PMID:32296183; IPI with USHBP1 PMID:32296183; 6 more
- ACAP3: enables, IPI with ACAP2 PMID:33961781; IPI with ACAP2 PMID:35271311
- TTC24: enables, IPI with DLG4 PMID:36115835; IPI with APBA1 PMID:36115835; IPI with DLG1 PMID:36115835; IPI with SCRIB PMID:36115835; 6 more
- BEX2: enables, IPI with FSD2 PMID:25416956; IPI with KRT38 PMID:25416956; IPI with TRIM27 PMID:25416956; IPI with KRT15 PMID:25416956; 80 more
- ALDH3A1: enables, IPI with POT1 PMID:21044950; IPI with FKBP6 PMID:32296183
- CLDN22: enables, IPI with CXCR2 PMID:32296183; IPI with OPRM1 PMID:32296183; IPI with TMBIM6 PMID:32296183; IPI with LHFPL5 PMID:32296183; 3 more
- KIR3DL1: enables, IPI with HLA-F PMID:27455421; IPI with HLA-B PMID:27649529; IPI with HLA-F PMID:27649529; IPI with FAM114A2 PMID:28514442; 4 more
- TBC1D13: enables, IPI with SPDYE4 PMID:32296183; IPI with PLIN3 PMID:32296183; IPI with ARHGEF5 PMID:32296183; IPI with ZNF618 PMID:32296183; 1 more
- DPYSL4: enables, IPI with DPYSL2 PMID:21900206; IPI with TRIP13 PMID:25416956; IPI with RBPMS PMID:25416956; IPI with KIF1B PMID:32814053; 7 more
- IPO7: enables, IPI with HTATIP2 PMID:15282309; IPI with NUP93 PMID:26878725; IPI with ZNF765 PMID:31403225; IPI with ZNF577 PMID:31403225; 3 more
- CKS1B: enables, IPI with SKP2 PMID:12813041; IPI with SKP2 PMID:16209941; IPI with SKP2 PMID:18239684; IPI with CDK2 PMID:2227411; 80 more
- RBL1: enables, IPI with UniProtKB:P03255 PMID:1331501; IPI with PPP2CA PMID:15467457; IPI with UniProtKB:P03129 PMID:16061792; IPI with BEGAIN PMID:16189514; 18 more
- GRIN2A: enables, IPI with UniProtKB:P31016 PMID:11937501; IPI with DLG4 PMID:11937501; IPI with UniProtKB:Q62936 PMID:11937501; IPI with NOS1 PMID:17360663; 26 more
- ZFP1: enables, IPI with GOLGA6L9 PMID:32296183; IPI with LDOC1 PMID:32296183; IPI with ZNF250 PMID:32296183; IPI with EMD PMID:32296183; 17 more
- SPINK9 (serine peptidase inhibitor Kazal type 9): enables, IPI with KLK8 PMID:19194479; IPI with KLK5 PMID:19194479; IPI with SGTA PMID:32296183
- FOXA3: enables, IPI with FGFR3 PMID:32814053; IPI with CHAT PMID:32814053
- OOEP: enables, IPI with UniProtKB:P59047 PMID:25542835; IPI with KHDC3L PMID:25542835; IPI with TLE6 PMID:25542835; IPI with KHDC3L, TLE6 PMID:26537248; 9 more
- CBS (cystathionine beta-synthase): enables, IPI with FXR2 PMID:16189514; IPI with RANBP9 PMID:17087506; IPI with FXR2 PMID:21653829; IPI with PSMA1 PMID:25416956; 22 more
- IL1B (interleukin 1 beta): enables, IPI with CASP1 PMID:15030775; IPI with NLRP7 PMID:15817483; IPI with TMED10 PMID:32272059
- GPHN: enables, IPI with DYNLL1 PMID:21094642; IPI with GABRA3 PMID:26613940; IPI with GLRB PMID:26613940; IPI with DYNLL1 PMID:27173435; 5 more
- ID2: enables, IPI with TCF3 PMID:10915743; IPI with NR0B2 PMID:14752053; IPI with PKD2 (occurs in cytosol) PMID:16311606; IPI with TCF4 PMID:16549780; 39 more
- SLC67A1-AS: enables, IPI with FRS3 PMID:32296183; IPI with INCA1 PMID:32296183; IPI with NRF1 PMID:32296183; IPI with TTC19 PMID:32296183; 1 more
- STK26: enables, IPI with GOLGA2 (occurs in Golgi stack) PMID:15037601; IPI with PDCD10 PMID:17360971; IPI with STRIP1 PMID:18782753; IPI with PDCD10 PMID:18782753; 26 more
- OASL: enables, IPI with LARP7 PMID:30833792; IPI with LARP7 PMID:33961781
- TRPC1: enables, IPI with PKD2 (occurs in cytosol) PMID:10097141; IPI with PKD2 (occurs in cytosol; occurs in plasma membrane) PMID:10097141; IPI with HOMER1 PMID:14505576; IPI with CAV1 PMID:19052258; 9 more
- PIR: enables, IPI with BCL3 PMID:10362352
- TRIM68: enables, IPI with C1orf105 PMID:28514442; IPI with NTF4 PMID:28514442; IPI with PRSS48 PMID:28514442; IPI with MMP28 PMID:28514442; 19 more
- ARPC3: enables, IPI with ARPC4 PMID:11162547; IPI with ARPC4 PMID:24981860; IPI with WASL PMID:25416956; IPI with HOXA3 PMID:25416956; 20 more
- ZBED4: enables, IPI with MYH9 PMID:22693546; IPI with SAFB PMID:22693546; IPI with MEOX2 PMID:25416956
- RGS5: enables, IPI with UniProtKB:Q6FHY5 PMID:32296183
- CAST: enables, IPI with NCK1 PMID:17474147; IPI with UniProtKB:O35505 PMID:24462690
- MYL10: enables, IPI with ZNF76 PMID:32296183
- SHOC2: enables, IPI with KRAS PMID:23524970; IPI with ERBIN PMID:23524970; IPI with MRAS, RAF1 PMID:25137548; IPI with MRAS, PPP1CA PMID:35768504; 8 more
- DUSP21: enables, IPI with TEX11 PMID:25416956; IPI with GORASP2 PMID:25416956; IPI with GORASP2 PMID:31515488; IPI with EYA2 PMID:32296183; 20 more
- OXR1: enables, IPI with KEAP1 PMID:25416956
- ANKRA2: enables, IPI with HDAC4 PMID:25416956; IPI with RFX7 PMID:25752541; IPI with CCDC8 PMID:25752541; IPI with HDAC5 PMID:25752541; 4 more
- NIFK: enables, IPI with MKI67 PMID:11342549; IPI with MKI67 PMID:16244663; IPI with MKI67 (occurs in nucleus) PMID:16244663; IPI with TNIP1 PMID:25416956; 1 more
- MTMR2: enables, IPI with NEFL PMID:12837694; IPI with MTMR12 PMID:12847286; IPI with SBF2 PMID:15998640; IPI with MTMR12 PMID:27880917; 1 more
- PADI3: enables, IPI with REL PMID:32296183; IPI with INCA1 PMID:32296183; IPI with DNALI1 PMID:32814053; IPI with KLF11 PMID:32814053; 3 more
- ROM1: enables, IPI with CYP4F2 PMID:32296183; IPI with ORMDL3 PMID:32296183; IPI with MYG1 PMID:32296183
- ITCH: enables, IPI with SMAD3, NEDD9 PMID:15051726; IPI with TP73 PMID:15678106; IPI with SGK3 PMID:16888620; IPI with TP63 PMID:16908849; 61 more
- CANX: enables, IPI with KCNH2 PMID:16361248; IPI with CFTR PMID:16546175; IPI with CFTR PMID:17110338; IPI with NDRG1 PMID:17220478; 39 more
- IGDCC4: enables, IPI with LTF PMID:32822567; IPI with WFIKKN2 PMID:32822567; IPI with ICAM5 PMID:32822567
- BOLA2 (bolA family member 2): enables, IPI with GLRX3 PMID:27519415; IPI with CIAPIN1 PMID:27519415; IPI with GLRX3 PMID:33961781
- PAGE2: enables, IPI with TINF2 PMID:21044950; IPI with MEOX2 PMID:25416956
- CD84: enables, IPI with SH2D1B PMID:12928397; IPI with SH2D1B PMID:23322602
- SCARF1: enables, IPI with CYSRT1 PMID:32296183; IPI with NEMP1 PMID:32296183; IPI with GPR37L1 PMID:32296183; IPI with COQ9 PMID:32296183; 16 more
- FFAR2: enables, IPI with FCN1 PMID:21037097; IPI with TMEM120B PMID:32296183; IPI with SMIM1 PMID:32296183; IPI with CATSPERH PMID:32296183; 101 more
- MTMR8: enables, IPI with MTMR9 PMID:16189514; IPI with MTMR9 PMID:16787938; IPI with MTMR9 PMID:22647598; IPI with MTMR9 PMID:27880917; 5 more
- PCDHGA3: enables, IPI with PCDHGA9 PMID:33961781
- ETAA1: enables, IPI with RPA2 PMID:27723717; IPI with RPA1 PMID:27723717; IPI with ATR PMID:27723717; IPI with RPA2 PMID:27723720; 2 more
- UBE2G1: enables, IPI with PRPF40A PMID:32814053; IPI with CCK PMID:32814053; IPI with LAMP2 PMID:32814053; IPI with GNB2 PMID:32814053; 1 more
- KIAA0825 (KIAA0825): enables, IPI with HGS PMID:32296183; IPI with KLF11 PMID:32814053; IPI with DNAJB6 PMID:32814053; IPI with OPTN PMID:32814053
- PIK3R3: enables, IPI with EGFR PMID:16273093; IPI with ERBB2 PMID:16273093; IPI with ERBB3 PMID:16273093; IPI with HTT PMID:17500595; 97 more
- MAGEA1: enables, IPI with HDAC1 PMID:15316101; IPI with SNW1 PMID:15316101; IPI with TRIM31 PMID:16189514; IPI with MIEF1 PMID:16189514; 18 more
- NPIPB3: enables, IPI with UniProtKB:P59634 PMID:26320399; IPI with UniProtKB:Q6FHY5 PMID:32296183
- PNO1: enables, IPI with NOB1 PMID:28514442; IPI with PICK1 PMID:32296183; IPI with NOB1 PMID:32296183; IPI with JPH3 PMID:32814053; 1 more
- POMGNT2: enables, IPI with NOTCH2NLA PMID:25416956
- PTH1R: enables, IPI with PTH PMID:19674967; IPI with PTHLH PMID:19674967; IPI with CTNNB1 (occurs in plasma membrane) PMID:23124878; IPI with STK16 PMID:32296183; 28 more
- RPS26: enables, IPI with TSR2 PMID:16189514; IPI with TSR2 PMID:19060904; IPI with TSR2 PMID:25416956; IPI with SDCBP PMID:32296183; 3 more
- HYI: enables, IPI with TEX11 PMID:16189514; IPI with SRSF11 PMID:25416956; IPI with TEX11 PMID:25416956; IPI with DDAH2 PMID:33961781
- RUFY4 (RUN and FYVE domain containing 4): enables, IPI with NDC80 PMID:25416956; IPI with LNX1 PMID:25416956; IPI with RAB7A PMID:26416964; IPI with NDC80 PMID:29892012; 14 more
- CFAP47: enables, IPI with UBB PMID:28514442; IPI with CFAP65 PMID:33472045; IPI with UBB PMID:33961781
- CHODL: enables, IPI with C2CD2L PMID:32296183; IPI with SCGB1D1 PMID:32296183; IPI with IGFBP5 PMID:32296183; IPI with CXCL9 PMID:32296183; 6 more
- CD53 (CD53 molecule): enables, IPI with CD81 PMID:21930792; IPI with SCIMP PMID:21930792; IPI with SERTM1 PMID:32296183; IPI with TMEM218 PMID:32296183; 70 more
- NEURL4: enables, IPI with CCP110 PMID:22441691
- NMUR2: enables, IPI with TCF4 PMID:25416956; IPI with TRAF2 PMID:25416956; IPI with ADAMTSL4 PMID:25416956; IPI with RAMP1 (occurs in plasma membrane) PMID:39083597; 1 more
- RBP1: enables, IPI with DHPS PMID:32296183; IPI with TTC19 PMID:32296183; IPI with UBE2J2 PMID:32296183; IPI with TNFRSF10D PMID:32296183
- GOLGA1: enables, IPI with ATF4 PMID:25416956; IPI with CEP57L1 PMID:25416956; IPI with VPS52 PMID:25416956; IPI with TFIP11 PMID:25416956; 20 more
- RASGEF1B: enables, IPI with TSGA10IP PMID:32296183; IPI with PLEKHF2 PMID:32296183; IPI with PDLIM7 PMID:32296183; IPI with BAZ2B PMID:32296183
- KCNA6: enables, IPI with DOLK PMID:28514442; IPI with DOLK PMID:32296183; IPI with DOLK PMID:33961781; IPI with MPDZ PMID:36115835; 17 more
- PSMC3IP: enables, IPI with MND1 PMID:16407260; IPI with MND1 PMID:26496610; IPI with MND1 PMID:28514442; IPI with MND1 PMID:33961781; 2 more
- IL1A: enables, IPI with HAX1 PMID:11554782; IPI with S100A13 PMID:12746488; IPI with HAX1 PMID:16971486; IPI with IL1R2 PMID:16971486; 5 more
- SPECC1L: enables, IPI with G2E3 PMID:28514442; IPI with ZNF250 PMID:32296183; IPI with SNW1 PMID:32296183; IPI with ELOA PMID:32296183; 4 more
- RWDD2B: enables, IPI with GADD45G PMID:16189514; IPI with IKZF1 PMID:21516116; IPI with GADD45G PMID:25416956; IPI with EPB41 PMID:25416956; 12 more
- BAG6: enables, IPI with SGTA PMID:14667819; IPI with RNF126 PMID:14667819; IPI with UniProtKB:P02879 PMID:14960581; IPI with KLHL12 PMID:16189514; 167 more
- TAF5: enables, IPI with TAF9 PMID:15899866; IPI with TAF9B PMID:15899866; IPI with TAF3 PMID:20953165; IPI with TAF3 PMID:33961781; 4 more
- FBXO16: enables, IPI with LMO1 PMID:32296183; IPI with MORF4L2 PMID:32296183; IPI with TRIM54 PMID:32296183; IPI with MORF4L1 PMID:32296183; 1 more
- KIRREL1: enables, IPI with TJP1 PMID:21402783; IPI with TJP1 PMID:22262837; IPI with UBR3 PMID:33961781; IPI with PICK1 PMID:33961781; 23 more
- SLC35A1: enables, IPI with UniProtKB:A0A0S2Z4U3 PMID:32296183; IPI with EBAG9 PMID:32296183; IPI with MGST3 PMID:32296183; IPI with TMPRSS2 PMID:32296183; 29 more
- STRBP: enables, IPI with RBPMS PMID:16189514; IPI with THAP1 PMID:16189514; IPI with DAB1 PMID:25416956; IPI with TARBP2 PMID:25416956; 15 more
- BCAT1: enables, IPI with DNALI1 PMID:32814053; IPI with KLF11 PMID:32814053; IPI with DNAJB6 PMID:32814053; IPI with PRPF40A PMID:32814053; 4 more
- CCL17: enables, IPI with CCL21 PMID:28381538; IPI with CCL25 PMID:28381538; IPI with PF4 PMID:28381538; IPI with CCL5 (occurs in cell surface) PMID:28381538; 5 more
- IGF2BP2 (insulin like growth factor 2 mRNA binding protein 2): enables, IPI with HNRNPD PMID:12674497; IPI with IGF2BP1 PMID:17289661; IPI with RBM3 PMID:31484925; IPI with TARDBP PMID:32814053; 2 more
- CSNK2A3: enables, IPI with PML PMID:20625391
- EPPIN: enables, IPI with SEMG1 PMID:15590901; IPI with LTF PMID:17567961; IPI with CLU PMID:17567961; IPI with SEMG1 PMID:19889947
- AVEN: enables, IPI with APAF1 PMID:10949025; IPI with BAD PMID:10949025
- TIMCC: enables, IPI with MEIS2 PMID:32296183; IPI with MAGEB4 PMID:32296183; IPI with MBD3 PMID:32296183; IPI with PSMB1 PMID:32296183; 9 more
- BMP1: enables, IPI with CHRD PMID:19429706; IPI with DCN PMID:20026052; IPI with CHRD PMID:20043912; IPI with PCOLCE PMID:20207734; 6 more
- LRRTM2: enables, IPI with NRXN1 PMID:30262834; IPI with TMEM120B PMID:32296183; IPI with TNF PMID:32296183
- SLC60A2: enables, IPI with CYB5B PMID:32296183; IPI with VSTM1 PMID:32296183; IPI with MFSD6 PMID:32296183; IPI with DCBLD2 PMID:32296183
- EDARADD: enables, IPI with UniProtKB:G2XKQ0 PMID:25416956; IPI with SDCBP PMID:25416956; IPI with SUMO1 PMID:25416956; IPI with UBE2I PMID:25416956; 6 more
- FBXO30: enables, IPI with MYO6 PMID:28514442; IPI with MYO6 PMID:33961781
- MFHAS1: enables, IPI with RAF1 PMID:23327923; IPI with HSPD1 PMID:24286120; IPI with PPP2R2A PMID:28609714; IPI with PPP2CA PMID:28609714; 2 more
- SLC43A3: enables, IPI with VCP PMID:32814053
- TMEM101: enables, IPI with STX10 PMID:32296183; IPI with NDUFA3 PMID:32296183; IPI with VAPB PMID:32296183; IPI with STRIT1 PMID:32296183; 11 more
- GRIA1: enables, IPI with CNIH2 PMID:20805473; IPI with CACNG2 PMID:20805473; IPI with BECN1 PMID:32814053; IPI with RAB11B PMID:32814053; 3 more
- TUFT1: enables, IPI with TRIM27 PMID:21516116; IPI with TRIM27 PMID:25416956; IPI with LMO2 PMID:25416956; IPI with CEP76 PMID:25416956; 5 more
- IL6R: enables, IPI with IL6 PMID:11238858; IPI with UniProtKB:Q2HRC7 PMID:11238858; IPI with IL6 PMID:12829785; IPI with ADAM17 PMID:16034137; 12 more
- KLHL23: enables, IPI with NUDCD3 PMID:25036637; IPI with AMDHD1 PMID:28514442; IPI with VHL PMID:32814053; IPI with NUDCD3 PMID:33961781; 1 more
- TRAF2: enables, IPI with TNFRSF11A PMID:10075662; IPI with UniProtKB:P07174 PMID:10514511; IPI with UniProtKB:P20334 PMID:10518213; IPI with CD40 PMID:10518213; 507 more
- TNNC1: enables, IPI with TNNI3 PMID:10806205; IPI with TNNI3 PMID:12840750; IPI with TNNI1 PMID:21988832; IPI with TNNI2 PMID:24333682; 4 more
- RPE: enables, IPI with PLEKHF2 PMID:32296183
- CTC1 (CST telomere replication complex component 1): enables, IPI with TEN1 PMID:19854130; IPI with STN1 PMID:19854130; IPI with TPP1 PMID:22763445; IPI with ACD (part of regulation of telomere maintenance via telomere lengthening) PMID:22763445; 12 more
- GRAP2: enables, IPI with LAX1 PMID:12359715; IPI with LCP2 PMID:15929943; IPI with STAMBP PMID:16189514; IPI with LCP2 PMID:16189514; 48 more
- NYX: enables, IPI with RBMX PMID:32296183; IPI with JPH3 PMID:32814053
- KEAP1: enables, IPI with NFE2L2 PMID:15601839; IPI with ETF1 PMID:16189514; IPI with NFE2L2 PMID:16888629; IPI with NFE2L2 PMID:17015834; 123 more
- GFRAL: enables, IPI with GDF15 PMID:28846097; IPI with GDF15 PMID:28846098; IPI with GDF15 PMID:28846099; IPI with GDF15 PMID:28953886
- SYCN: enables, IPI with AIP PMID:33961781
- CDK1: enables, IPI with PKMYT1 PMID:10373560; IPI with BIRC5 PMID:11069302; IPI with SFN PMID:11574543; IPI with BAX PMID:11574543; 75 more
- RLF: enables, IPI with UniProtKB:P70425 PMID:10545207; IPI with RIT1 PMID:10545207; IPI with UniProtKB:Q99IB8-PRO_0000045603 PMID:24136289
- EMILIN3: enables, IPI with SDCBP PMID:32296183; IPI with BCAS2 PMID:32296183; IPI with CCDC57 PMID:32296183; IPI with NTAQ1 PMID:32296183; 3 more
- HTRA1: enables, IPI with CTNND2 PMID:21622153; IPI with HTRA4 PMID:25002585; IPI with MAPT PMID:26436840; IPI with MIF PMID:28726057; 14 more
- PARL: enables, IPI with PINK1 PMID:21138942
- S100A6: enables, IPI with S100B (occurs in cytoplasm) PMID:10913138; IPI with ANXA11 PMID:12577318; IPI with ANXA2 PMID:19724273; IPI with ANXA11 PMID:19724273; 16 more
- ZSCAN18 (zinc finger and SCAN domain containing 18): enables, IPI with ZSCAN22 PMID:32296183; IPI with SCAND1 PMID:32296183; IPI with ZNF174 PMID:32296183; IPI with EPM2AIP1 PMID:32296183; 10 more
- PKN1: enables, IPI with MAPK12 PMID:12761180; IPI with MAP3K20 PMID:12761180; IPI with CCDC85B PMID:16189514; IPI with CCNT2 PMID:16331689; 81 more
- SENP2: enables, IPI with NUP153 PMID:11896061; IPI with SUMO1 PMID:15296745; IPI with SUMO3 PMID:17099700; IPI with SUMO2 PMID:17099700; 23 more
- ASGR2 (asialoglycoprotein receptor 2): enables, IPI with UniProtKB:Q9CQS8 PMID:11408579; IPI with CERS2 PMID:11543633; IPI with CERS2 PMID:21988832; IPI with UPK2 PMID:32296183; 40 more
- GCSAM: enables, IPI with ARHGEF11 PMID:20844236; IPI with ARHGEF12 PMID:20844236; IPI with APPBP2 PMID:25416956; IPI with CYSRT1 PMID:32296183; 3 more
- IFT38: enables, IPI with MAGEA11 PMID:16189514; IPI with CINP PMID:16189514; IPI with MYOG PMID:25416956; IPI with MAGEA11 PMID:25416956; 8 more
- SPRR2E: enables, IPI with TGM1 PMID:9722562
- DLL1: enables, IPI with UniProtKB:P97677 PMID:10079256; IPI with UniProtKB:P97677 PMID:11823422; IPI with UniProtKB:Q9EQJ9 PMID:15509766; IPI with SYNJ2BP PMID:24025447; 22 more
- FAM117B (family with sequence similarity 117 member B): enables, IPI with SFN PMID:15778465; IPI with KEAP1 PMID:25416956; IPI with BANP PMID:25416956; IPI with DYNLL1 PMID:26496610; 34 more
- SSRP1: enables, IPI with MCM4 PMID:16902406; IPI with MCM7 PMID:16902406; IPI with MCM2 PMID:16902406; IPI with MCM6 PMID:16902406; 27 more
- PRNP: enables, IPI with APP PMID:16286452; IPI with HTT PMID:17500595; IPI with MPG (occurs in nucleus) PMID:18482256; IPI with HOXA1 (occurs in nucleus) PMID:18482256; 27 more
- CYSLTR2: enables, IPI with DLG1 PMID:21525870; IPI with DLG1 PMID:24550280; IPI with CASK PMID:26617989; IPI with DLG1 PMID:26617989; 56 more
- TNPO1: enables, IPI with RAN PMID:10353245; IPI with HNRNPA1 PMID:17435768; IPI with HNRNPM PMID:17435768; IPI with GRB2 PMID:17474147; 7 more
- KNSTRN: enables, IPI with SPAG5 PMID:21402792; IPI with DYNLL1 PMID:22965910; IPI with IQGAP1 PMID:26242911; IPI with MAPRE1 PMID:26242911; 14 more
- ALKAL1: enables, IPI with LTK PMID:26418745; IPI with ALK (occurs in intracellular vesicle) PMID:26418745
- ZNF185: enables, IPI with HSF2BP PMID:32296183; IPI with LMO2 PMID:32296183; IPI with PRR23B PMID:32296183; IPI with CEP76 PMID:32296183; 3 more
- ACVR2A: contributes to, IPI with INHA PMID:10746731 | enables, IPI with IGSF1 PMID:11266516; IPI with TSC22D1 PMID:21791611; IPI with MPDZ PMID:36115835; IPI with DLG4 PMID:36115835; 24 more
- PPP2R5E: enables, IPI with CHEK2 PMID:15380617; IPI with PPP2R1B PMID:17540176; IPI with RACGAP1 PMID:18201571; IPI with PPP2R1A PMID:18782753; 13 more
- METAP2: enables, IPI with FCRL2 PMID:28514442; IPI with DRD4 PMID:32814053; IPI with FCRL2 PMID:33961781; IPI with RDH14 PMID:33961781
- PRPF18: enables, IPI with FSD2 PMID:32296183; IPI with UniProtKB:A2RRN7 PMID:32296183; IPI with GOLGA6L9 PMID:32296183; IPI with UniProtKB:B7ZLH0 PMID:32296183; 81 more
- ZNF140: enables, IPI with CEP70 PMID:32296183; IPI with ARMC7 PMID:32296183; IPI with CABP2 PMID:32296183
- CCDC124: enables, IPI with NPM1 (occurs in nucleolus) PMID:35271311; IPI with NPM1 (occurs in nucleolus) PMID:38029384
- TEAD2: enables, IPI with YAP1 PMID:18579750; IPI with WWTR1 PMID:19324877; IPI with YAP1 PMID:20368466; IPI with USF2 PMID:25416956; 14 more
- SNX11: enables, IPI with ARL6IP1 PMID:25416956; IPI with RABAC1 PMID:25416956; IPI with TRPV3 PMID:26818531; IPI with ZMYND10 PMID:32296183; 9 more
- RPS15: enables, IPI with LRRK2 (occurs in perinuclear region of cytoplasm) PMID:24725412; IPI with LRRK2 (occurs in perinuclear region of cytoplasm) PMID:24947832; IPI with G2E3 PMID:25416956; IPI with LRRK2 (occurs in perinuclear region of cytoplasm) PMID:26824392; 1 more
- FCAR: enables, IPI with IFNGR1 PMID:32822567
- SMARCE1: enables, IPI with SMARCA4 PMID:12192000; IPI with RCOR1 PMID:12192000; IPI with UniProtKB:P06536 PMID:12917342; IPI with ARID2 PMID:15985610; 86 more
- DCAF1: enables, IPI with CUL4A, CUL4B, DDB1 PMID:16949367; IPI with UniProtKB:P05928 PMID:17314515; IPI with DDB1 PMID:17314515; IPI with UniProtKB:P18045 PMID:19264781; 10 more
